# GSK1627798A

Organism: Homo sapiens
Source: Probes & Drugs

Targets (9):
- COQ8A (coenzyme Q8A): inhibitor; biochemical pActivity 5.82
- PI4KA (phosphatidylinositol 4-kinase alpha): inhibitor; biochemical pActivity 6.05
- PIK3CA (phosphatidylinositol-4,5-bisphosphate 3-kinase catalytic subunit alpha): inhibitor; biochemical pActivity 7.96
- PIK3CB (phosphatidylinositol-4,5-bisphosphate 3-kinase catalytic subunit beta): inhibitor; biochemical pActivity 6.44
- PIK3CD (phosphatidylinositol-4,5-bisphosphate 3-kinase catalytic subunit delta): inhibitor; biochemical pActivity 8.44
- PIK3CG (phosphatidylinositol-4,5-bisphosphate 3-kinase catalytic subunit gamma): inhibitor; biochemical pActivity 6.59
- PRKDC (protein kinase, DNA-activated, catalytic subunit): inhibitor; biochemical pActivity 6.2
- SRRT (serrate, RNA effector molecule): inhibitor; biochemical pActivity 5.72
- TOP2B (DNA topoisomerase II beta): inhibitor; biochemical pActivity 5.72
